Relations of Homo sapiens TGFBR1 in MSigDB transcription factor motif sets, through Pathway Commons

TGFBR1 has its expression controlled by FOXA1; HAND1; IL10; LEF1; MAF; PAX2; PAX4; TGIF1.